Cell type: Neuron, Embryo
Species: Mus musculus
Database: CellMarker 2.0
Cell Ontology: CL:0000540
Papers: Generation of cerebellar granule neurons in vivo by transplantation of BMP-treated neural progenitor cells. Nature neuroscience 1999 (PMID 10448218) | Enhanced Axonal Extension of Subcortical Projection Neurons Isolated from Murine Embryonic Cortex using Neuropilin-1. Frontiers in cellular neuroscience 2017 (PMID 28507510) | Single cell RNA sequencing identifies early diversity of sensory neurons forming via bi-potential intermediates. Nature communications 2020 (PMID 32826903) | Insights into olfactory ensheathing cell development from a laser-microdissection and transcriptome-profiling approach. Glia 2020 (PMID 32857879) | Generation and validation of versatile inducible CRISPRi embryonic stem cell and mouse model. PLoS biology 2020 (PMID 33253175) | Mouse embryonic stem cells self-organize into trunk-like structures with neural tube and somites. Science (New York, N.Y.) 2020 (PMID 33303587) | Transcriptional profiling of sequentially generated septal neuron fates. eLife 2021 (PMID 34851821)
Tissue: Embryo
Condition: normal

Marker genes (21):
- Slc17a7 (solute carrier family 17 (sodium-dependent inorganic phosphate cotransporter), member 7): reported as Vglut1; experiment (PMID 28507510)
- Map2 (microtubule-associated protein 2): experiment (PMID 33253175)
- Ret (ret proto-oncogene): experiment (PMID 32826903)
- Isl1 (ISL1 transcription factor, LIM/homeodomain): experiment (PMID 34851821)
- Runx3 (runt related transcription factor 3): experiment (PMID 32826903)
- Runx1 (runt related transcription factor 1): experiment (PMID 32826903)
- Tubb3 (tubulin, beta 3 class III): experiment (PMID 33253175)
- Pax6 (paired box 6): experiment (PMID 33303587)
- Ntrk3 (neurotrophic tyrosine kinase, receptor, type 3): experiment (PMID 32826903)
- Ntrk1 (neurotrophic tyrosine kinase, receptor, type 1): experiment (PMID 32826903)
- Bcl11b (B cell leukemia/lymphoma 11B): reported as Ctip2; experiment (PMID 28507510)
- Dner (delta/notch-like EGF repeat containing): experiment (PMID 34851821)
- Ntrk2 (neurotrophic tyrosine kinase, receptor, type 2): experiment (PMID 32826903)
- Dcx (doublecortin): experiment (PMID 34851821)
- Atoh1 (atonal bHLH transcription factor 1): reported as Math1; experiment (PMID 10448218)
- Neurog1 (neurogenin 1): experiment (PMID 32826903)
- Sox1 (SRY (sex determining region Y)-box 1): experiment (PMID 33303587)
- Tbr1 (T-box brain transcription factor 1): experiment (PMID 34851821)
- Trp73 (transformation related protein 73): experiment (PMID 34851821)
- Neurog2 (neurogenin 2): experiment (PMID 32826903)
- Irx3 (Iroquois related homeobox 3): experiment (PMID 33303587)
